Set: Neutrophill percentage 30200 raw
Species: Homo sapiens
Database: Enrichr library UK Biobank GWAS v1
Set type: genes mapped to variants associated with a trait
Resource: https://www.ukbiobank.ac.uk/tag/gwas/

Genes (401):
ABCG4, ACKR1, ACOXL, ACYP2, ADAP2, ADCY5, ADGRL4, ADRB2, AK3, AKAP11, AKAP13, AMN, ANAPC1, ANK1, ANKRD11, ANKRD17, ANKRD46, ANTXR2, API5, ARFGEF2, ARHGAP15, ARHGAP19-SLIT1, ARHGAP25, ARHGAP27, ARHGAP42,
ARHGAP45, ARHGEF19, ARID5B, ARL4D, ASCC2, ASCL4, ATF7, ATP13A1, ATXN2, B3GNT2, B3GNT7, BAIAP2L1, BATF, BATF3, BAZ2B, BBS12, BCL2L11, BCL2L13, BCL6, BLK, BNIP3L, BORCS5, BRD3, BRDT, BRI3,
BTN3A1, BYSL, CARINH, CCDC125, CCR7, CD164, CD69, CDA, CDC42BPA, CDC42BPG, CDK13, CDK6, CDKN2A, CDKN2B, CEBPB, CEBPD, CEBPE, CELA3B, CENPM, CEP43, CEPT1, CFAP61, CHD7, CHSY1, CLEC16A,
CMC1, CMIP, COL11A2, COPG1, COQ8A, COX5A, CPSF6, CREB5, CRHR1, CRK, CSF1R, CSF3, CSF3R, CSMD1, CTCF, CUX2, CX3CR1, CXCL2, CXCR2, CYP21A2, CYP2C8, CYP3A5, DBP, DCAF12, DDR1,
DEFB1, DENND1B, DENND2D, DENND4A, DIPK1A, DNMT3A, DNMT3B, DOCK8, DTHD1, DYNC2LI1, EBF1, EGF, EHD4, ELF1, EMSY, ENO1, ENSA, EPS15L1, ERH, ERLEC1, ETS1, FADS1, FAM241A, FAM53B, FAM9B,
FBN1, FBXW7, FCN1, FIG4, FKBP5, FLACC1, FNIP1, FNTA, FOXP1, FRAT1, GATA3, GATB, GCKR, GFI1, GFOD1, GIMAP4, GIMAP7, GJB7, GLCCI1, GLG1, GLIS3, GLMN, GMIP, GRK4, GRK5,
GSDMC, GYS2, HCG27, HDAC7, HGSNAT, HHEX, HIVEP1, HLA-DQA1, HLA-DQB1, HLA-DQB2, HLA-E, HLA-G, HLX, HMGA2, HNRNPH1, HORMAD1, HORMAD2, HOXA3, HOXA7, ICAM1, IFITM2, IFITM5, IFT38, IGDCC4, IKZF1,
IL18RAP, IL1RN, IL2RA, IL33, IL33R, IL38, IL7R, INPP5E, INTS8, IQGAP1, IQSEC2, IRAK1, IRF2BP2, IRF8, IRS1, ISL1, ITGA4, ITGAL, ITGB1, JARID2, JAZF1, JMJD1C, KALRN, KANSL1, KCNE4,
KDELR2, KDM4B, KIT, KITLG, KLF12, KLRC2, KLRC4, KMT5A, KYNU, LEPR, LEPROT, LIM2, LIN54, LINC02912, LIPA, LNPEP, LPAR1, LPL, LRRC25, LRRC37A2, LTBR, LY75, LY9, LYZ, MACROH2A1,
MANBA, MAP4, MAPRE3, MAPT, MCCD1, MED1, MEF2C, MERTK, MFSD2B, MLXIPL, MPO, MS4A4E, MSRA, MUC22, MXD3, MXI1, MYB, NCLN, NCOR1, NDFIP1, NEK6, NFKB1, NID1, NIPSNAP1, NLRP3,
NMU, NR3C1, NSF, NTN5, NXNL2, OIP5, OLIG3, OR14J1, OR2B11, OSER1, OTUD7B, PCGF3, PDGFD, PHF23, PHF5A, PINX1, PKIA, PLAGL1, PLAUR, PLPP3, PPARG, PPCDC, PPP2R3A, PPP2R3C, PRF1,
PRKD3, PRKX, PRORP, PSMD3, PSMD4, PSMG1, PTCD2, PTPN11, PXYLP1, QTGAL, RAP1GAP2, RASA3, RBMS1, RBPMS, RCL1, RIPOR2, RNF144A, RNF34, RPLP1, RPN1, RSPH3, RSPO3, RTEL1, RUFY1, S1PR1,
SACK1E, SAE1, SAPCD1, SBDS, SCML4, SDCBP, SEC16A, SERTAD3, SETBP1, SETD2, SF3B5, SH2D3C, SHOC2, SIRPA, SLC12A2, SLC25A24, SLC2A1, SLC35D1, SLC35D3, SLC39A9, SLC45A4, SLC7A10, SLC8A1, SLC9D1, SLCO1B1,
SLCO5A1, SOAT2, SPEF1, SPEF2, SPIDR, SPRED2, SPTA1, STAT5B, STEAP1B, STH, STX1B, STXBP6, SURF6, TAB2, TBC1D1, TBC1D14, TBC1D8, TENT5A, TERT, TET2, TGFBR3, TGOLN2, THADA, TIMP4, TLNRD1,
TMEM131, TMEM161B, TMPO, TMSB4X, TNFAIP3, TNFRSF13B, TNRC6B, TRIB1, TRIM27, TRIM37, TRPS1, TSBP1, TTLL4, TYK2, UBASH3B, UBE2E3, UBE2L3, UBE2O, UBE2V2, UBR2, UBR5, USP49, VCAM1, VGLL1, VKORC1L1,
VSIR, VSTM4, VWC2, WAC, XKR6, ZBTB16, ZBTB25, ZBTB38, ZC2HC1A, ZC3H12C, ZC3H18, ZC3H7B, ZDHHC18, ZMIZ1, ZMYM4, ZNF184, ZNF292, ZNF322, ZNF366, ZNF398, ZNF516, ZNF800, ZNF831, ZNF92, ZSCAN31,
ZSWIM4
